mitotic nuclear envelope reassembly
Homo sapiens, Harmonizome dataset GO Biological Process Annotations 2015

The cell cycle process that results in reformation of the nuclear envelope during mitotic cell division. (Gene Ontology, GO_0007084)

Link: http://amigo.geneontology.org/amigo/term/GO:0007084
Set type: biological process

Genes (10):
VRK1, LMNA, REEP3, BANF1, PPP2CA, ANKLE2, PPP2R2A, PPP2R1A, EMD, REEP4
